Ion Channels and Their Functional Role in Vascular Endothelium
Mus musculus, SMPDB, Enrichment Map gene sets

Identifier: SMP0063778
Note: members projected from human orthologs

Genes (15):
- Gucy1a1 (guanylate cyclase 1, soluble, alpha 1)
- Kcnq3 (potassium voltage-gated channel, subfamily Q, member 3)
- Prkg1 (protein kinase, cGMP-dependent, type I)
- Prkg2 (protein kinase, cGMP-dependent, type II)
- Trpv4 (transient receptor potential cation channel, subfamily V, member 4)
- Trpc3 (transient receptor potential cation channel, subfamily C, member 3)
- Trpc4 (transient receptor potential cation channel, subfamily C, member 4)
- Nos3 (nitric oxide synthase 3, endothelial cell)
- Kcnq2 (potassium voltage-gated channel, subfamily Q, member 2)
- Gucy1b1 (guanylate cyclase 1, soluble, beta 1)
- Kcnq4 (potassium voltage-gated channel, subfamily Q, member 4)
- Trpc7 (transient receptor potential cation channel, subfamily C, member 7)
- Kcnq5 (potassium voltage-gated channel, subfamily Q, member 5)
- Gucy1a2 (guanylate cyclase 1, soluble, alpha 2)
- Adcy10 (adenylate cyclase 10)
